Organism: Homo sapiens
Source: Harmonizome dataset GO Biological Process Annotations 2023
Set type: biological process
Association: gene-biological process associations from curated gene annotations
Measurement: association by literature curation

Genes (12):
ADRA2A, CD36, F11R, FABP2, KCNQ1, LEP, SLC26A6, SLC2A5, SLC46A1, SLC5A1, TJP2, UGCG

Gene list: intestinal absorption
Any process in which nutrients are taken up from the contents of the intestine. (Gene Ontology, GO_0050892)
Link: http://amigo.geneontology.org/amigo/term/GO_0050892
